Organism: Rattus norvegicus
Source: Alliance of Genome Resources disease annotations
Evidence codes: IEA electronic annotation

Associated genes (1):
- Gabra1 (gamma-aminobutyric acid type A receptor subunit alpha 1): implicated via orthology, IEA based on GABRA1 (Hsa)

Disease: developmental and epileptic encephalopathy 19
A developmental and epileptic encephalopathy characterized by onset of seizures in the first year of life and mild to moderate impaired intellectual development that has material basis in heterozygous mutation in the GABRA1 gene on chromosome 5q34.
Identifier: DOID:0080431
Synonyms: DEE19; early infantile epileptic encephalopathy 19; EIEE19
Parent terms: is a early infantile epileptic encephalopathy; is a autosomal dominant disease; is a developmental and epileptic encephalopathy
